# primary autosomal recessive microcephaly 9

Organism: Rattus norvegicus
Source: Rat Genome Database disease ontology annotations
Evidence codes: ISO sequence orthology

A primary autosomal recessive microcephaly characterized by head circumference more than 3 standard deviations below the age- and sex-matched population mean and impaired intellectual development, with no other associated malformations and with no apparent etiology that has material basis in homozygous or compound heterozygous mutation in the CEP152 gene on chromosome 15q21.

Genes annotated directly (1):
- Cep152 (centrosomal protein 152): ISO from OMIM; ISO from ClinVar PMID:16199547

Identifier: DOID:0070292
Synonyms: MCPH9
Parent terms: is a autosomal recessive primary microcephaly
